Organism: Saccharomyces cerevisiae S288C
Source: Saccharomyces Genome Database phenotype annotations

Genes whose perturbation gives this phenotype (389):
- ACK1: null, systematic mutation set PMID:24721214
- ADE6: null, systematic mutation set PMID:24721214
- ADH5: null, systematic mutation set PMID:24721214
- AIM26: null, systematic mutation set PMID:24721214
- AIM4: null, systematic mutation set PMID:24721214
- AKR2: null, systematic mutation set PMID:24721214
- ALG5: null, systematic mutation set PMID:24721214
- ALG8 (dolichyl-P-Glc:Glc1Man(9)GlcNAc(2)-PP-dolichol alpha-1,3-glucosyltransferase): null, systematic mutation set PMID:24721214
- ALT1: null, systematic mutation set PMID:24721214
- ARA1: null, systematic mutation set PMID:24721214
- ARL1: null, systematic mutation set PMID:24721214
- ARO10: null, systematic mutation set PMID:24721214
- ARO2: null, systematic mutation set PMID:24721214
- ASC1: null, systematic mutation set PMID:24721214
- ATG2: null, systematic mutation set PMID:24721214
- ATP1: null, systematic mutation set PMID:24721214
- ATP10: null, systematic mutation set PMID:24721214
- ATP11: null, systematic mutation set PMID:24721214
- ATP12: null, systematic mutation set PMID:24721214
- ATP18: null, systematic mutation set PMID:24721214
- ATP22: null, systematic mutation set PMID:24721214
- ATP25: null, systematic mutation set PMID:24721214
- ATS1: null, systematic mutation set PMID:24721214
- AVT5 (amino acid transporter): null, systematic mutation set PMID:24721214
- BBC1: null, systematic mutation set PMID:24721214
- BCK1: null, systematic mutation set PMID:24721214
- BCS1: null, systematic mutation set PMID:24721214
- BEM1: null, systematic mutation set PMID:24721214
- BMT6: null, systematic mutation set PMID:24721214
- BOR1: null, systematic mutation set PMID:24721214
- BPH1: null, systematic mutation set PMID:24721214
- BTS1: null, systematic mutation set PMID:24721214
- BUD32: null, systematic mutation set PMID:24721214
- CAJ1: null, systematic mutation set PMID:24721214
- CAT5: null, systematic mutation set PMID:24721214
- CBC2: null, systematic mutation set PMID:24721214
- CBP4: null, systematic mutation set PMID:24721214
- CCH1: null, systematic mutation set PMID:24721214
- CCM1: null, systematic mutation set PMID:24721214
- CCZ1: null, systematic mutation set PMID:24721214
- CDC50: null, systematic mutation set PMID:24721214
- CDC73: null, systematic mutation set PMID:24721214
- CHO2: null, systematic mutation set PMID:24721214
- CHS7: null, systematic mutation set PMID:24721214
- CIT1: null, systematic mutation set PMID:24721214
- CKB2: null, systematic mutation set PMID:24721214
- COA3: null, systematic mutation set PMID:24721214
- COG1: null, systematic mutation set PMID:24721214
- COG5: null, systematic mutation set PMID:24721214
- COG6: null, systematic mutation set PMID:24721214
- COG7: null, systematic mutation set PMID:24721214
- COQ1: null, systematic mutation set PMID:24721214
- COQ2: null, systematic mutation set PMID:24721214
- COQ3: null, systematic mutation set PMID:24721214
- COQ6: null, systematic mutation set PMID:24721214
- COQ9: null, systematic mutation set PMID:24721214
- COX12: null, systematic mutation set PMID:24721214
- COX13: null, systematic mutation set PMID:24721214
- COX5A: null, systematic mutation set PMID:24721214
- CPR5: null, systematic mutation set PMID:24721214
- CRD1: null, systematic mutation set PMID:24721214
- CRG1: null, systematic mutation set PMID:24721214
- CSE2: null, systematic mutation set PMID:24721214
- CSG2: null, systematic mutation set PMID:24721214
- CTF3: null, systematic mutation set PMID:24721214
- CTK3 (Ctk3p): null, systematic mutation set PMID:24721214
- CTO1: null, systematic mutation set PMID:24721214
- CWC15 (U2-type spliceosomal complex subunit CWC15): null, systematic mutation set PMID:24721214
- CYC1: null, systematic mutation set PMID:24721214
- CYS4: null, systematic mutation set PMID:24721214
- DAN4: null, systematic mutation set PMID:24721214
- DCV1: null, systematic mutation set PMID:24721214
- DEF1: null, systematic mutation set PMID:24721214
- DEP1: null, systematic mutation set PMID:24721214
- DFM1: null, systematic mutation set PMID:24721214
- DHH1: null, systematic mutation set PMID:24721214
- DIA2: null, systematic mutation set PMID:24721214
- DIA4: null, systematic mutation set PMID:24721214
- DID4: null, systematic mutation set PMID:24721214
- DIF1: null, systematic mutation set PMID:24721214
- DOA4: null, systematic mutation set PMID:24721214
- DOT5: null, systematic mutation set PMID:24721214
- DRS2: null, systematic mutation set PMID:24721214
- DUF1: null, systematic mutation set PMID:24721214
- EAF3: null, systematic mutation set PMID:24721214
- EAF7: null, systematic mutation set PMID:24721214
- ECM10: null, systematic mutation set PMID:24721214
- EHD3: null, systematic mutation set PMID:24721214
- ELO3: null, systematic mutation set PMID:24721214
- EMC1: null, systematic mutation set PMID:24721214
- EMI1: null, systematic mutation set PMID:24721214
- EMP24: null, systematic mutation set PMID:24721214
- ERG3: null, systematic mutation set PMID:24721214
- FAP1: null, systematic mutation set PMID:24721214
- FAR3: null, systematic mutation set PMID:24721214
- FAR8: null, systematic mutation set PMID:24721214
- FCY2: null, systematic mutation set PMID:24721214
- FEN2 (Fen2p): null, systematic mutation set PMID:24721214
- FIG4: null, systematic mutation set PMID:24721214
- FMP10: null, systematic mutation set PMID:24721214
- FRA1: null, systematic mutation set PMID:24721214
- FSH2: null, systematic mutation set PMID:24721214
- FUM1: null, systematic mutation set PMID:24721214
- FYV5: null, systematic mutation set PMID:24721214
- GAS2: null, systematic mutation set PMID:24721214
- GAT3: null, systematic mutation set PMID:24721214
- GCN5: null, systematic mutation set PMID:24721214
- GCS1: null, systematic mutation set PMID:24721214
- GDA1 (guanosine diphosphatase): null, systematic mutation set PMID:24721214
- GDH2: null, systematic mutation set PMID:24721214
- GDT1: null, systematic mutation set PMID:24721214
- GEP3: null, systematic mutation set PMID:24721214
- GEP4: null, systematic mutation set PMID:24721214
- GET2: null, systematic mutation set PMID:24721214
- GIM5: null, systematic mutation set PMID:24721214
- GRR1: null, systematic mutation set PMID:24721214
- GSH1: null, systematic mutation set PMID:24721214
- GTO3 (omega-class glutathione transferase): null, systematic mutation set PMID:24721214
- GYP6: null, systematic mutation set PMID:24721214
- HAL1: null, systematic mutation set PMID:24721214
- HAP4: null, systematic mutation set PMID:24721214
- HAT1 (histone acetyltransferase catalytic subunit HAT1): null, systematic mutation set PMID:24721214
- HHT2: null, systematic mutation set PMID:24721214
- HIS7: null, systematic mutation set PMID:24721214
- HOF1: null, systematic mutation set PMID:24721214
- HTD2 (hydroxyacyl-thioester dehydratase HTD2): null, systematic mutation set PMID:24721214
- HUL4: null, systematic mutation set PMID:24721214
- HUR1: null, systematic mutation set PMID:24721214
- HXT5: null, systematic mutation set PMID:24721214
- ICL1: null, systematic mutation set PMID:24721214
- IDH2 (isocitrate dehydrogenase (NAD(+)) IDH2): null, systematic mutation set PMID:24721214
- IFA38: null, systematic mutation set PMID:24721214
- IFM1: null, systematic mutation set PMID:24721214
- IKI1: null, systematic mutation set PMID:24721214
- ILV1: null, systematic mutation set PMID:24721214
- IMG1: null, systematic mutation set PMID:24721214
- IMP2: null, systematic mutation set PMID:24721214
- IOC4: null, systematic mutation set PMID:24721214
- IRA2: null, systematic mutation set PMID:24721214
- ISA1: null, systematic mutation set PMID:24721214
- ISW1 (chromatin-remodeling ATPase ISW1): null, systematic mutation set PMID:24721214
- ITR1: null, systematic mutation set PMID:24721214
- IWR1: null, systematic mutation set PMID:24721214
- JIP3: null, systematic mutation set PMID:24721214
- KCS1: null, systematic mutation set PMID:24721214
- KEL1: null, systematic mutation set PMID:24721214
- KGD2: null, systematic mutation set PMID:24721214
- KRE1: null, systematic mutation set PMID:24721214
- KRE28: null, systematic mutation set PMID:24721214
- KRE6: null, systematic mutation set PMID:24721214
- KTR6: null, systematic mutation set PMID:24721214
- LGE1: null, systematic mutation set PMID:24721214
- LMO1: null, systematic mutation set PMID:24721214
- LPD1: null, systematic mutation set PMID:24721214
- LPX2: null, systematic mutation set PMID:24721214
- LSC1 (succinate--CoA ligase (GDP-forming) subunit alpha): null, systematic mutation set PMID:24721214
- LST7: null, systematic mutation set PMID:24721214
- MAF1: null, systematic mutation set PMID:24721214
- MAL33: null, systematic mutation set PMID:24721214
- MAP1: null, systematic mutation set PMID:24721214
- MCT1: null, systematic mutation set PMID:24721214
- MDH1 (malate dehydrogenase MDH1): null, systematic mutation set PMID:24721214
- MDL2: null, systematic mutation set PMID:24721214
- MDM35: null, systematic mutation set PMID:24721214
- MET14: null, systematic mutation set PMID:24721214
- MFM1: null, systematic mutation set PMID:24721214
- MGM1: null, systematic mutation set PMID:24721214
- MIC60: null, systematic mutation set PMID:24721214
- MID2: null, systematic mutation set PMID:24721214
- MIP1: null, systematic mutation set PMID:24721214
- MIR1: null, systematic mutation set PMID:24721214
- MIT1: null, systematic mutation set PMID:24721214
- MKC7: null, systematic mutation set PMID:24721214
- MNE1 (Mne1p): null, systematic mutation set PMID:24721214
- MNN4: null, systematic mutation set PMID:24721214
- MNN9: null, systematic mutation set PMID:24721214
- MON1: null, systematic mutation set PMID:24721214
- MRH4: null, systematic mutation set PMID:24721214
- MRI1: null, systematic mutation set PMID:24721214
- MRM1: null, systematic mutation set PMID:24721214
- MRP1: null, systematic mutation set PMID:24721214
- MRP10: null, systematic mutation set PMID:24721214
- MRP20: null, systematic mutation set PMID:24721214
- MRP21 (mitochondrial 37S ribosomal protein bS21m MRP21): null, systematic mutation set PMID:24721214
- MRPL10: null, systematic mutation set PMID:24721214
- MRPL15: null, systematic mutation set PMID:24721214
- MRPL20: null, systematic mutation set PMID:24721214
- MRPL3: null, systematic mutation set PMID:24721214
- MRPL32: null, systematic mutation set PMID:24721214
- MRPL37: null, systematic mutation set PMID:24721214
- MRPL38: null, systematic mutation set PMID:24721214
- MRPL8: null, systematic mutation set PMID:24721214
- MRPS8: null, systematic mutation set PMID:24721214
- MRX18: null, systematic mutation set PMID:24721214
- MSC7: null, systematic mutation set PMID:24721214
- MSF1 (phenylalanine--tRNA ligase): null, systematic mutation set PMID:24721214
- MSK1: null, systematic mutation set PMID:24721214
- MSS18: null, systematic mutation set PMID:24721214
- MST1: null, systematic mutation set PMID:24721214
- MSY1: null, systematic mutation set PMID:24721214
- MTC5: null, systematic mutation set PMID:24721214
- MTF1: null, systematic mutation set PMID:24721214
- MTF2: null, systematic mutation set PMID:24721214
- MTG1: null, systematic mutation set PMID:24721214
- MVP1: null, systematic mutation set PMID:24721214
- MZM1: null, systematic mutation set PMID:24721214
- NBA1: null, systematic mutation set PMID:24721214
- NBP2: null, systematic mutation set PMID:24721214
- NDE1: null, systematic mutation set PMID:24721214
- NDI1: null, systematic mutation set PMID:24721214
- NGG1: null, systematic mutation set PMID:24721214
- NGL2: null, systematic mutation set PMID:24721214
- NHX1: null, systematic mutation set PMID:24721214
- NMA1: null, systematic mutation set PMID:24721214
- NPP2: null, systematic mutation set PMID:24721214
- OPI1: null, systematic mutation set PMID:24721214
- OPI3: null, systematic mutation set PMID:24721214
- OPI7: null, systematic mutation set PMID:24721214
- OPI8: null, systematic mutation set PMID:24721214
- OPI9: null, systematic mutation set PMID:24721214
- OSH2: null, systematic mutation set PMID:24721214
- OSH3: null, systematic mutation set PMID:24721214
- OST3: null, systematic mutation set PMID:24721214
- PDA1: null, systematic mutation set PMID:24721214
- PDR17: null, systematic mutation set PMID:24721214
- PDX1 (Pdx1p): null, systematic mutation set PMID:24721214
- PEP3: null, systematic mutation set PMID:24721214
- PEP4: null, systematic mutation set PMID:24721214
- PEP5: null, systematic mutation set PMID:24721214
- PEP8: null, systematic mutation set PMID:24721214
- PET122: null, systematic mutation set PMID:24721214
- PFS1: null, systematic mutation set PMID:24721214
- PHO23: null, systematic mutation set PMID:24721214
- PIF1 (DNA helicase PIF1): null, systematic mutation set PMID:24721214
- PMR1: null, systematic mutation set PMID:24721214
- POP2: null, systematic mutation set PMID:24721214
- PPH3: null, systematic mutation set PMID:24721214
- PRO1: null, systematic mutation set PMID:24721214
- PRP18: null, systematic mutation set PMID:24721214
- PSP2 (Psp2p): null, systematic mutation set PMID:24721214
- PTH1: null, systematic mutation set PMID:24721214
- PXP2: null, systematic mutation set PMID:24721214
- QCR2: null, systematic mutation set PMID:24721214
- QCR9: null, systematic mutation set PMID:24721214
- RAS1: null, systematic mutation set PMID:24721214
- RCI50: null, systematic mutation set PMID:24721214
- RGD2: null, systematic mutation set PMID:24721214
- RIC1 (Ric1p): null, systematic mutation set PMID:24721214
- RIM9: null, systematic mutation set PMID:24721214
- RLM1: null, systematic mutation set PMID:24721214
- RMA1: null, systematic mutation set PMID:24721214
- RMD8: null, systematic mutation set PMID:24721214
- RNR4 (ribonucleotide-diphosphate reductase subunit RNR4): null, systematic mutation set PMID:24721214
- RPB4: null, systematic mutation set PMID:24721214
- RPL19B: null, systematic mutation set PMID:24721214
- RPL2B: null, systematic mutation set PMID:24721214
- RPL39: null, systematic mutation set PMID:24721214
- RPL40A: null, systematic mutation set PMID:24721214
- RPN10: null, systematic mutation set PMID:24721214
- RPS18A: null, systematic mutation set PMID:24721214
- RPS27B: null, systematic mutation set PMID:24721214
- RPS4A: null, systematic mutation set PMID:24721214
- RRD1: null, systematic mutation set PMID:24721214
- RRG1: null, systematic mutation set PMID:24721214
- RRG9: null, systematic mutation set PMID:24721214
- RTC6: null, systematic mutation set PMID:24721214
- RTG2: null, systematic mutation set PMID:24721214
- RTR2: null, systematic mutation set PMID:24721214
- RTT103: null, systematic mutation set PMID:24721214
- RUD3: null, systematic mutation set PMID:24721214
- SAC7: null, systematic mutation set PMID:24721214
- SAE3: null, systematic mutation set PMID:24721214
- SDC1: null, systematic mutation set PMID:24721214
- SDH2: null, systematic mutation set PMID:24721214
- SDH4: null, systematic mutation set PMID:24721214
- SDH5: null, systematic mutation set PMID:24721214
- SDH7: null, systematic mutation set PMID:24721214
- SEA4: null, systematic mutation set PMID:24721214
- SEC22: null, systematic mutation set PMID:24721214
- SET2: null, systematic mutation set PMID:24721214
- SHE4: null, systematic mutation set PMID:24721214
- SHR5: null, systematic mutation set PMID:24721214
- SHY1 (cytochrome oxidase assembly protein SHY1): null, systematic mutation set PMID:24721214
- SLA1: null, systematic mutation set PMID:24721214
- SLM4: null, systematic mutation set PMID:24721214
- SLT2: null, systematic mutation set PMID:24721214
- SMF2: null, systematic mutation set PMID:24721214
- SMI1: null, systematic mutation set PMID:24721214
- SMU2: null, systematic mutation set PMID:24721214
- SND1: null, systematic mutation set PMID:24721214
- SNF1: null, systematic mutation set PMID:24721214
- SNF4: null, systematic mutation set PMID:24721214
- SNF5: null, systematic mutation set PMID:24721214
- SNF7: null, systematic mutation set PMID:24721214
- SNF8: null, systematic mutation set PMID:24721214
- SNX4: null, systematic mutation set PMID:24721214
- SPO7: null, systematic mutation set PMID:24721214
- SPT2: null, systematic mutation set PMID:24721214
- SRB2: null, systematic mutation set PMID:24721214
- SRB5: null, systematic mutation set PMID:24721214
- SRN2: null, systematic mutation set PMID:24721214
- SSD1: null, systematic mutation set PMID:24721214
- SSN8: null, systematic mutation set PMID:24721214
- SSO2: null, systematic mutation set PMID:24721214
- SUR1: null, systematic mutation set PMID:24721214
- SWF1: null, systematic mutation set PMID:24721214
- SWI4: null, systematic mutation set PMID:24721214
- SWI6: null, systematic mutation set PMID:24721214
- SWS2: null, systematic mutation set PMID:24721214
- TCM62: null, systematic mutation set PMID:24721214
- TCO89 (Tco89p): null, systematic mutation set PMID:24721214
- TEA1: null, systematic mutation set PMID:24721214
- TFB5: null, systematic mutation set PMID:24721214
- TGL3: null, systematic mutation set PMID:24721214
- TIM11: null, systematic mutation set PMID:24721214
- TOM5: null, systematic mutation set PMID:24721214
- TOM7: null, systematic mutation set PMID:24721214
- TOS6: null, systematic mutation set PMID:24721214
- TPD3: null, systematic mutation set PMID:24721214
- TRM9: null, systematic mutation set PMID:24721214
- TRS65: null, systematic mutation set PMID:24721214
- TSA2: null, systematic mutation set PMID:24721214
- TUS1: null, systematic mutation set PMID:24721214
- TVP38: null, systematic mutation set PMID:24721214
- UBA3: null, systematic mutation set PMID:24721214
- UBA4: null, systematic mutation set PMID:24721214
- ULI1: null, systematic mutation set PMID:24721214
- VAC17: null, systematic mutation set PMID:24721214
- VAM10: null, systematic mutation set PMID:24721214
- VAM7: null, systematic mutation set PMID:24721214
- VMA10: null, systematic mutation set PMID:24721214
- VPS1: null, systematic mutation set PMID:24721214
- VPS24: null, systematic mutation set PMID:24721214
- VPS25: null, systematic mutation set PMID:24721214
- VPS29: null, systematic mutation set PMID:24721214
- VPS30: null, systematic mutation set PMID:24721214
- VPS35 (retromer subunit VPS35): null, systematic mutation set PMID:24721214
- VPS45 (Vps45p): null, systematic mutation set PMID:24721214
- VPS5: null, systematic mutation set PMID:24721214
- VPS51 (Vps51p): null, systematic mutation set PMID:24721214
- VPS52: null, systematic mutation set PMID:24721214
- VPS53: null, systematic mutation set PMID:24721214
- VPS54: null, systematic mutation set PMID:24721214
- VPS60: null, systematic mutation set PMID:24721214
- VPS61: null, systematic mutation set PMID:24721214
- VPS68: null, systematic mutation set PMID:24721214
- VPS71: null, systematic mutation set PMID:24721214
- VPS8: null, systematic mutation set PMID:24721214
- VPS9: null, systematic mutation set PMID:24721214
- VTA1: null, systematic mutation set PMID:24721214
- XRN1: null, systematic mutation set PMID:24721214
- YAF9: null, systematic mutation set PMID:24721214
- YCK3: null, systematic mutation set PMID:24721214
- YCR023C (uncharacterized protein): null, systematic mutation set PMID:24721214
- YDR042C: null, systematic mutation set PMID:24721214
- YDR246W-A: null, systematic mutation set PMID:24721214
- YDR431W: null, systematic mutation set PMID:24721214
- YDR524W-C: null, systematic mutation set PMID:24721214
- YER091C-A: null, systematic mutation set PMID:24721214
- YER181C: null, systematic mutation set PMID:24721214
- YGL024W: null, systematic mutation set PMID:24721214
- YGR017W: null, systematic mutation set PMID:24721214
- YGR117C: null, systematic mutation set PMID:24721214
- YHL005C: null, systematic mutation set PMID:24721214
- YHR049C-A: null, systematic mutation set PMID:24721214
- YIL025C: null, systematic mutation set PMID:24721214
- YJL043W: null, systematic mutation set PMID:24721214
- YJL169W: null, systematic mutation set PMID:24721214
- YKL030W: null, systematic mutation set PMID:24721214
- YKL107W: null, systematic mutation set PMID:24721214
- YKL123W: null, systematic mutation set PMID:24721214
- YKR041W: null, systematic mutation set PMID:24721214
- YLR296W: null, systematic mutation set PMID:24721214
- YLR358C: null, systematic mutation set PMID:24721214
- YML082W: null, systematic mutation set PMID:24721214
- YMR155W: null, systematic mutation set PMID:24721214
- YNG2: null, systematic mutation set PMID:24721214
- YNL089C: null, systematic mutation set PMID:24721214
- YNR025C: null, systematic mutation set PMID:24721214
- YOL050C: null, systematic mutation set PMID:24721214
- YOP1: null, systematic mutation set PMID:24721214
- YOR318C: null, systematic mutation set PMID:24721214
- YPR012W: null, systematic mutation set PMID:24721214
- YPR159C-A: null, systematic mutation set PMID:24721214
- YPS7: null, systematic mutation set PMID:24721214
- YPT31: null, systematic mutation set PMID:24721214
- YPT6: null, systematic mutation set PMID:24721214
- YPT7: null, systematic mutation set PMID:24721214
- ZUO1: null, systematic mutation set PMID:24721214

Phenotype: utilization of nitrogen source: decreased rate (glutamate(1-))
Parent terms: is a utilization of nitrogen source: decreased rate
